Set: MRNA EDITING COMPLEX
Species: Homo sapiens
Database: Enrichr library COMPARTMENTS Curated 2025
Set type: proteins located in a subcellular compartment
Resource: https://compartments.jensenlab.org/Search

Genes (13):
METTL4, CBLL1, VIRMA, METTL3, METTL14, WTAP, ZC3H13, APOBEC1, RBM15, SYNCRIP, A1CF, RBM15B, HNRNPAB
